BBT594
Homo sapiens, Probes & Drugs

Targets (4):
- JAK2 (Janus kinase 2): cellular pActivity 6.39
- JAK3 (Janus kinase 3): cellular pActivity 6.35
- TYK2 (tyrosine kinase 2): cellular pActivity 6.82
- JAK1 (Janus kinase 1): cellular pActivity 6.89
